Organism: Gallus gallus
Source: miEAA, miRTarBase mature

microRNAs (1):
- gga-miR-21-5p

microRNA set: PDCD4
